microRNA set: GO0002360 t cell lineage commitment
Species: Rattus norvegicus
Database: miEAA, miRWalk GO mature

microRNAs (8):
rno-miR-1-3p rno-miR-15b-5p rno-miR-16-5p rno-miR-30a-5p rno-miR-30b-5p rno-miR-30c-5p rno-miR-30d-5p rno-miR-30e-5p
